PF-382
Homo sapiens, Harmonizome dataset COSMIC Cell Line Gene CNV Profiles

Set type: cell line
Association: gene-cell line associations by copy number variation of gene across cell lines
Measurement: copy number variation by microarray

Low copy number (34):
- TRAV20 (T cell receptor alpha variable 20)
- TRD (T cell receptor delta locus)
- MTRNR2L6 (MT-RNR2 like 6 (pseudogene))
- PRSS1 (serine protease 1)
- TRA (T cell receptor alpha locus)
- TRAC (T cell receptor alpha constant)
- MLLT3 (MLLT3 super elongation complex subunit)
- MIR4474 (microRNA 4474)
- TRDC (T cell receptor delta constant)
- MIR491 (microRNA 491)
- SNORA30 (small nucleolar RNA, H/ACA box 30)
- TARP (TCR gamma alternate reading frame protein)
- FOCAD (focadhesin)
- HACD4 (3-hydroxyacyl-CoA dehydratase 4)
- IFNB1 (interferon beta 1)
- IFNW1 (interferon omega 1)
- IFNA21 (interferon alpha 21)
- IFNA4 (interferon alpha 4)
- CFHR3 (complement factor H related 3)
- CFHR1 (complement factor H related 1)
- IFNA16 (interferon alpha 16)
- IFNA17 (interferon alpha 17)
- IFNA10 (interferon alpha 10)
- IFNA14 (interferon alpha 14)
- IFNA7 (interferon alpha 7)
- IFNA22P (interferon alpha 22, pseudogene)
- IFNA5 (interferon alpha 5)
- KLHL9 (kelch like family member 9)
- IFNA6 (interferon alpha 6)
- IFNA13 (interferon alpha 13)
- IFNA2 (interferon alpha 2)
- IFNA8 (interferon alpha 8)
- IFNA1 (interferon alpha 1)
- IFNE (interferon epsilon)
